Hyper-Beta-Alaninemia
Rattus norvegicus, Rat Genome Database disease ontology annotations

Identifier: DOID:9000631
Synonyms: Hyperalaninemia
Parent terms: is a visual epilepsy; is a recurrent hypersomnia
Evidence codes: ISO sequence orthology

Genes annotated directly (5):
- Gls (glutaminase): ISO from ClinVar PMID:25741868
- Nubpl (NUBP iron-sulfur cluster assembly factor, mitochondrial): ISO from ClinVar PMID:20818383
- Rtn4ip1 (reticulon 4 interacting protein 1): ISO from ClinVar PMID:28492532
- Slc25a42 (solute carrier family 25, member 42): ISO from ClinVar PMID:25741868
- Tra2b (transformer 2 beta): ISO from ClinVar PMID:25741868
